GO term: interleukin-1, type I, activating receptor activity
Species: Canis lupus familiaris
Database: Gene Ontology annotations
Description: Combining with interleukin-1 to initiate a change in cell activity via signaling pathways and mediated by adaptor proteins.
Identifier: GO:0004909
Synonyms: IL-1 type I, activating binding; IL-1 type I, activating receptor; interleukin-1 activating receptor activity; interleukin-1 type I receptor activity
Parent terms: is a interleukin-1 receptor activity
Aspect: molecular function
Evidence codes: IEA electronic annotation

Genes annotated directly (1):
- IL1R1 (interleukin 1 receptor type 1): enables, IEA
